desmosome disassembly
Mus musculus, Gene Ontology annotations

The controlled breakdown of a desmosome. A desmosome is a patch-like intercellular junction found in vertebrate tissues, consisting of parallel zones of two cell membranes, separated by an space of 25-35 nm, and having dense fibrillar plaques in the subjacent cytoplasm.

Identifier: GO:0035921
Synonyms: desmosome dissociation
Parent terms: is a desmosome organization; is a cell-cell junction disassembly
Aspect: biological process
Evidence codes: IEA electronic annotation; IMP mutant phenotype; ISO sequence orthology

Genes annotated directly (1):
- Snai2 (snail family zinc finger 2): involved in, IMP PMID:9182671; IEA; ISO
